# regulation of meiosis I (GO:0060631)

Organism: Danio rerio
Source: FishEnrichr library GO Biological Process GeneRIF
Set type: genes linked to the term through PubMed papers that mention both

Genes (9):
- ccnd1 (cyclin D1)
- mos (MOS proto-oncogene, serine/threonine kinase)
- egfra (epidermal growth factor receptor a (erythroblastic leukemia viral (v-erb-b) oncogene homolog, avian))
- ptmaa (prothymosin alpha a)
- igf1 (insulin like growth factor 1)
- npr2 (natriuretic peptide receptor 2)
- gper1 (G protein-coupled estrogen receptor 1)
- ptmab (prothymosin alpha b)
- pgrmc1 (progesterone receptor membrane component 1)
